mRNA 5'-UTR binding
Rattus norvegicus, Gene Ontology annotations

Binding to an mRNA molecule at its 5' untranslated region.

Identifier: GO:0048027
Synonyms: mRNA 5' UTR binding
Parent terms: is a mRNA binding
Aspect: molecular function
Evidence codes: IBA biological aspect of ancestor; IDA direct assay; IEA electronic annotation; ISO sequence orthology; ISS sequence or structural similarity

Genes annotated directly (7):
- Nucleolin (nucleolin multifunctional protein): enables, IBA; ISO
- Fmr1 (fragile X messenger ribonucleoprotein 1): enables, ISS; ISO
- Rara (retinoic acid receptor, alpha): enables, IDA PMID:19073915
- Prrc2a (proline-rich coiled-coil 2A): enables, ISS; ISO
- Syncrip (synaptotagmin binding, cytoplasmic RNA interacting protein): enables, IDA PMID:17403780; IBA
- Dhx36 (DEAH-box helicase 36): enables, ISS; IEA; ISO
- Aco1 (aconitase 1): enables, IDA PMID:9092825

Genes annotated directly: enables, IEA; ISO (8):
- Igf2bp1 (insulin-like growth factor 2 mRNA binding protein 1)
- Igf2bp3 (insulin-like growth factor 2 mRNA binding protein 3)
- Igf2bp2 (insulin-like growth factor 2 mRNA binding protein 2)
- Larp1 (La ribonucleoprotein 1, translational regulator)
- Gnl3 (G protein nucleolar 3)
- Larp6 (La ribonucleoprotein 6, translational regulator)
- Cct5 (chaperonin containing TCP1 subunit 5)
- Rngtt (RNA guanylyltransferase and 5'-phosphatase)

Genes annotated directly: enables, ISO (14):
- Celf1 (CUGBP, Elav-like family member 1)
- Ddx3x (DEAD-box helicase 3, X-linked)
- Myh10 (myosin heavy chain 10)
- Prrc2b (proline-rich coiled-coil 2B)
- Rpl26 (ribosomal protein L26)
- Rpl41 (ribosomal protein L41)
- Rpl5 (ribosomal protein L5)
- Rps13 (ribosomal protein S13)
- Rps14 (ribosomal protein S14)
- Rps3a (ribosomal protein S3a)
- Rps7 (ribosomal protein S7)
- Rsl1d1 (ribosomal L1 domain containing 1)
- Shmt1 (serine hydroxymethyltransferase 1)
- Utp23 (UTP23, small subunit processome component)
